TG(22:5(4Z,7Z,10Z,13Z,16Z)/20:1(11Z)/20:4(8Z,11Z,14Z,17Z))
Homo sapiens, Harmonizome dataset HMDB Metabolites of Enzymes

Link: http://www.hmdb.ca/metabolites/HMDB55000
Set type: metabolite
Association: protein-metabolite associations by manual literature curation
Measurement: association by literature curation

Genes (34):
DGAT1, MGLL, LIPE, PNLIPRP1, APOC3, MOGAT2, LIPC, PNPLA4, PLB1, APOE, CES1, CEL, LPL, CD36, PNLIPRP2, CPT1A, LIPG, SLC27A1, MOGAT1, CPT2, DGAT2, LIPA, MTTP, P4HB, APOA1,
CPT1B, LIPF, APOA5, APOA4, PNPLA3, MOGAT3, PNLIP, APOB, CETP
